NUP93
Homo sapiens, miEAA, miRTarBase mature

microRNAs (56):
- hsa-miR-4638-5p
- hsa-miR-3170
- hsa-miR-7703
- hsa-miR-4772-3p
- hsa-miR-6741-3p
- hsa-miR-128-3p
- hsa-miR-4695-5p
- hsa-miR-6872-3p
- hsa-miR-4252
- hsa-miR-6774-5p
- hsa-let-7c-3p
- hsa-miR-6081
- hsa-miR-6807-5p
- hsa-miR-23b-5p
- hsa-miR-3940-5p
- hsa-miR-23a-5p
- hsa-miR-6738-5p
- hsa-miR-4266
- hsa-miR-3681-3p
- hsa-miR-125b-5p
- hsa-miR-7155-5p
- hsa-miR-3177-5p
- hsa-miR-27a-3p
- hsa-miR-6839-3p
- hsa-miR-3650
- hsa-miR-6782-5p
- hsa-miR-6781-3p
- hsa-miR-1304-3p
- hsa-miR-4763-5p
- hsa-miR-4779
- hsa-miR-216a-3p
- hsa-miR-4485-5p
- hsa-miR-218-5p
- hsa-miR-4507
- hsa-miR-2682-3p
- hsa-miR-27b-3p
- hsa-miR-624-3p
- hsa-miR-6727-3p
- hsa-miR-4455
- hsa-miR-7151-3p
- hsa-miR-3922-5p
- hsa-miR-4715-3p
- hsa-miR-3149
- hsa-miR-6890-3p
- hsa-miR-6855-5p
- hsa-miR-1914-3p
- hsa-miR-5194
- hsa-miR-193b-5p
- hsa-miR-6750-3p
- hsa-miR-635
- hsa-miR-4274
- hsa-miR-29a-5p
- hsa-miR-6747-5p
- hsa-miR-4793-3p
- hsa-miR-4722-3p
- hsa-miR-4438
